Paranoid Disorders
Homo sapiens, Rat Genome Database disease ontology annotations

Chronic mental disorders in which there has been an insidious development of a permanent and unshakeable delusional system (persecutory delusions or delusions of jealousy), accompanied by preservation of clear and orderly thinking. Emotional responses and behavior are consistent with the delusional state.

Identifier: DOID:9004890
Synonyms: Paranoia; Paranoias; Paranoid Disorder; Paranoid Psychoses
Parent terms: is a Schizophrenia Spectrum and Other Psychotic Disorders
Evidence codes: EXP inferred from experiment; IAGP association of genotype and phenotype

Genes annotated directly (10):
- AKR1C4 (aldo-keto reductase family 1 member C4): EXP from CTD PMID:22356824
- COMT (catechol-O-methyltransferase): susceptibility, IAGP PMID:21656904
- DBH (dopamine beta-hydroxylase): EXP from CTD PMID:10673769
- DNAH8 (dynein axonemal heavy chain 8): EXP from CTD PMID:18438686 | susceptibility, IAGP PMID:18438686
- GYS2 (glycogen synthase 2): IAGP from ClinVar
- HSD3B2 (hydroxy-delta-5-steroid dehydrogenase, 3 beta- and steroid delta-isomerase 2): EXP from CTD PMID:22356824
- ICE2 (interactor of little elongation complex ELL subunit 2): EXP from CTD PMID:18438686 | susceptibility, IAGP PMID:18438686
- MANEA (mannosidase endo-alpha): EXP from CTD PMID:18438686 | susceptibility, IAGP PMID:18438686; IAGP PMID:19255376
- SLC6A3 (solute carrier family 6 member 3): EXP from CTD PMID:8825631
- TYK2 (tyrosine kinase 2): EXP from CTD PMID:18438686 | susceptibility, IAGP PMID:18438686
